Organism: Homo sapiens
Source: singleCellBase
Tissue: Thymus

Markers, PMID 32079746 (20):
ALG13, CAMK4, CCNH, DDIT4, EIF4A3, FAM177A1, FLT3LG, FOSB, FXYD5, FYB1, H4C3, IL7R, NDUFV2, NR4A2, PNPLA2, PRNP, PTGER4, S100A4, SC5D, ZFP36

Cell type: Tfh, Thymus
Papers: A cell atlas of Human thymic development defines T cell repertoire formation
